Organism: Homo sapiens
Source: Harmonizome dataset HMDB Metabolites of Enzymes
Set type: metabolite
Association: protein-metabolite associations by manual literature curation
Measurement: association by literature curation

Genes (34):
- APOA1 (apolipoprotein A1)
- APOA4 (apolipoprotein A4)
- APOA5 (apolipoprotein A5)
- APOB (apolipoprotein B)
- APOC3 (apolipoprotein C3)
- APOE (apolipoprotein E)
- CD36 (CD36 molecule (CD36 blood group))
- CEL (carboxyl ester lipase)
- CES1 (carboxylesterase 1)
- CETP (cholesteryl ester transfer protein)
- CPT1A (carnitine palmitoyltransferase 1A)
- CPT1B (carnitine palmitoyltransferase 1B)
- CPT2 (carnitine palmitoyltransferase 2)
- DGAT1 (diacylglycerol O-acyltransferase 1)
- DGAT2 (diacylglycerol O-acyltransferase 2)
- LIPA (lipase A, lysosomal acid type)
- LIPC (lipase C, hepatic type)
- LIPE (lipase E, hormone sensitive type)
- LIPF (lipase F, gastric type)
- LIPG (lipase G, endothelial type)
- LPL (lipoprotein lipase)
- MGLL (monoglyceride lipase)
- MOGAT1 (monoacylglycerol O-acyltransferase 1)
- MOGAT2 (monoacylglycerol O-acyltransferase 2)
- MOGAT3 (monoacylglycerol O-acyltransferase 3)
- MTTP (microsomal triglyceride transfer protein)
- P4HB (prolyl 4-hydroxylase subunit beta)
- PLB1 (phospholipase B1)
- PNLIP (pancreatic lipase)
- PNLIPRP1 (pancreatic lipase related protein 1)
- PNLIPRP2 (pancreatic lipase related protein 2 (gene/pseudogene))
- PNPLA3 (patatin like domain 3, 1-acylglycerol-3-phosphate O-acyltransferase)
- PNPLA4 (patatin like domain 4, phospholipase and triacylglycerol lipase)
- SLC27A1 (solute carrier family 27 member 1)

Gene set: TG(18:0/24:1(15Z)/20:2n6)
Link: http://www.hmdb.ca/metabolites/HMDB45060
